Organism: Rattus norvegicus
Source: miEAA, miRTarBase mature

microRNAs (1):
rno-miR-150-5p

microRNA set: Gpnmb
